Organism: Homo sapiens
Source: miEAA, miRWalk GO mature

microRNAs (34):
hsa-let-7d-5p hsa-miR-124-3p hsa-let-7b-5p hsa-miR-19b-1-5p hsa-miR-181c-5p hsa-miR-183-5p hsa-miR-744-5p hsa-miR-181a-5p hsa-miR-615-3p hsa-miR-320a-3p hsa-miR-141-3p hsa-miR-200a-3p hsa-miR-324-5p hsa-miR-125b-5p hsa-miR-98-5p hsa-miR-17-3p hsa-miR-181d-5p hsa-miR-140-5p hsa-miR-429 hsa-miR-200c-3p hsa-miR-484 hsa-miR-186-5p hsa-miR-1-3p hsa-miR-1180-3p hsa-miR-375-3p
hsa-miR-26b-5p hsa-miR-128-3p hsa-miR-20a-5p hsa-miR-200b-3p hsa-miR-335-5p hsa-miR-26a-5p hsa-miR-93-5p hsa-miR-92b-3p hsa-miR-181b-5p

microRNA set: GO0003148 outflow tract septum morphogenesis
